Organism: Mus musculus
Source: UniBind robust binding sites (part 2 of 2)
Method: ChIP-seq peaks with a well-placed motif match, within 1000 bases of a transcription start site; from most of the collection's experiments

Genes with a site, most supported first, continued:
Camk1d, Nudt5, Cdc123, A230108P19Rik, Itih2, Mir669o, Mir466h, Mir466n, Mir466g, Mir297a-3, Mir297a-4, Mir466l, Mir669i, ENSMUSG00000080686, Mindy3, Stam, Stamos, Etl4, Pdss1, ENSMUSG00000069136, Abi1, Yme1l1, Mastl, Hnmt, Il1rn,
Pnpla7, Mrpl41, Entpd8, Man1b1, Paxx, C8g, Fbxw5, Rabl6, Sec16a, Agpat2, Surf6, Coq4, Trub2, Urm1, Set, Zdhhc12, Tbc1d13, Kyat1, Lrrc8a, ENSMUSG00000100747, Gm16323, Swi5, Ciz1, Lcn2, Slc25a25,
Gm13412, Zbtb43, Psmd5, Cutal, Rab14, Pdcl, Rc3h2, Rabgap1, Zbtb26, Zbtb6, Nr6a1, ENSMUSG00000085201, Kynu, Tnfaip6, Wdsub1, Gm13574, Cd302, Tank, Ifih1, Cobll1, Ttc21b, ENSMUSG00000109667, Cers6, Gm37159, Bbs5,
Ppig, Phospho2, Cfap210, Mettl5, ENSMUSG00000085735, Sp5, Gm13632, Slc25a12, ENSMUSG00000064263, Pdk1, Mir10b, Gm28230, Hoxd4, Mtx2, Nfe2l2, E030042O20Rik, Zfp385b, Cerkl, Nup35, Calcrl, Serping1, Or5m3b, Or9m1b, Fnbp4, Ptpmt1,
ENSMUSG00000091037, Nr1h3, Cstpp1, F2, Gm10800, Iftap, Ldlrad3, Trim44, Slc1a2, Gm13872, Apip, Pdhx, Gm13874, Nat10, ENSMUSG00000076233, ENSMUSG00000082845, Fbxo3, 4931422A03Rik, Hipk3, Gm13885, Lin7c, Lgr4, Bbox1, Nop10, Emc4,
Emc7, ENSMUSG00000087106, Aqr, Dph6, Gm13972, ENSMUSG00000099470, Bmf, Ivd, Rpusd2, Knl1, Chac1, Gm28042, ENSMUSG00000087458, Jmjd7, Mapda, Lcmt2, Mfap1b, Wdr76, Mfap1a, B2m, Sqor, Dut, Slc27a2, Ncaph, Fahd2a,
Tmem87b, Zc3h8, Polr1b, ENSMUSG00000103532, Stk35, Ap5s1, Mavs, Pank2, ENSMUSG00000082044, Rnf24, Prnp, Prn, Shld1, Gm38455, Crls1, Hao1, Plcb1, A930019D19Rik, Ralgapa2, Xrn2, Foxa2, Gzf1, 3300002I08Rik, Apmap, Gins1,
Fam110a, Mcts2, Tm9sf4, ENSMUSG00000109877, 2310005A03Rik, Pigu, Acss2, Trpc4ap, Mmp24os1, Eif6, Gm16098, Uqcc1, Rbm39, Rab5if, Samhd1, Gm23925, Gm826, Top1, Plcg1, Fitm2, ENSMUSG00000053353, Hnf4aos, Slpi, Acot8, Zswim3,
Ctsa, Neurl2, Gm14437, Zmynd8, ENSMUSG00000085274, A530013C23Rik, ENSMUSG00000087684, Adnp, Mocs3, Dpm1, ENSMUSG00000093752, ENSMUSG00000087382, Pck1, Zbp1, Gnas, Taf4, 4921531C22Rik, Slc17a9, Gmeb2, Tpd52l2, Prpf6, Zfhx4, 2700069I18Rik, Mrps28, Zbtb10,
Pag1, ENSMUSG00000104092, Slc10a5, Gm38303, Chmp4c, Rbis, Ca3, Gm30667, Mtfr1, Pde7a, Gm17935, Gm43672, Naaladl2, Rpl22l1, ENSMUSG00000103827, Sec62, ENSMUSG00000097786, Skil, Pik3ca, Zfp639, Ndufb5, Mrpl47, Gm29135, Dcun1d1, Mccc1,
Mccc1os, Acad9, Gm43255, Fgf2, Gm5148, Hspa4l, Plk4, Platr4, 4930577N17Rik, Nhlrc3, Proser1, Tm4sf4, Wwtr1, Gm43098, Rnf13, ENSMUSG00000036381, Aadac, Mbnl1, Gm37488, P2ry1, ENSMUSG00000102564, ENSMUSG00000103502, Mme, 4931440P22Rik, Ccnl1,
Gm37305, ENSMUSG00000103641, Rsrc1, Rarres1, Rpl32-ps1, Sptssb, Bche, 6430573P05Rik, Tmem144, Map9, Fbxw7, Sh3d19, Etv3, Mrpl24, Mef2d, Ssr2, Fdps, ENSMUSG00000105204, Gba1, Efna1, Il6ra, Gm42809, Npr1, Chtop, Rorc,
Pogz, Selenbp1, Psmd4, Pip5k1a, Lysmd1, Scnm1, Gabpb2, Gm16740, Prune1, Mindy1, Gm42578, Setdb1, ENSMUSG00000104646, Ensa, Ciart, Ca14, Otud7b, Bola1, H4c14, Gm38227, ENSMUSG00000097041, Polr3gl, Acp6, Gm43073, Chd1l,
Gm43075, Sec22b, Gm15999, Gm9678, Hsd3b5, ENSMUSG00000081919, Gm12400, Hsd3b3, Hsd3b1, Tent5c, Csde1, Dclre1b, Ap4b1, Gm43064, Lrig2, ENSMUSG00000105659, ENSMUSG00000084653, Dram2, Cept1, Lrif1, Gstm2, Gm12499, Gm43099, Sars1, Tmem167b,
Clcc1, Amy1, S1pr1, Gm9889, Extl2, Dbt, Gm43542, Palmd, Gm18384, Gm10652, Alg14, Cnn3, Slc44a3, A530020G20Rik, Abcd3, Bcar3, Gm43568, Usp53, Sec24d, Mettl14, Gm25501, Larp7, Zgrf1, Enpep, Elovl6,
Gm35986, Cfi, Pla2g12a, Hadh, Gimd1, Gm30484, Bdh2, Ube2d3, 4930539J05Rik, Manba, Slc39a8, Lamtor3, Gm43689, Trmt10a, Mttp, Adh6-ps1, Adh4, Adh5, Eif4e, Mir1956, Gbp7, Gbp3, Gbp2, Kyat3, Sh3glb1,
Gm43408, Ssx2ip, Spata1, Gng5, Rpf1, Dnase2b, Uox, Adgrl2, Gm43573, Gm42647, Ptgfr, Fubp1, Dnajb4, Usp33, Pigk, Rabggtb, ENSMUSG00000065463, Gm24494, Gm43400, Cryz, Tyw3, Ankrd13c, Srsf11, Lrrc40, Gm43362,
Tmem68, Tgs1, Lyn, ENSMUSG00000083186, Cyp7a1, Ca8, Asph, ENSMUSG00000085558, ENSMUSG00000083220, Ints8, Otud6b, Necab1, Mir6400, Rmdn1, Ttpa, Coq3, Ndufaf4, Gabrr2, Pnrc1, C9orf72, ENSMUSG00000084828, Tzmp1, Ndufb6, Smu1, Dcaf12,
Ubap1, Ccl27a, Tesk1, Hint2, Gne, Zcchc7, ENSMUSG00000086205, Stra6l, Acnat2, Acnat1, Baat, Zfp189, Mrpl50, Aldob, Fktn, Rad23b, D630039A03Rik, Ecpas, Ptgr1, Hsdl2, Mup6, Mup7, Mup11, Mup22, Mup16,
ENSMUSG00000083304, Mup19, Mup-ps16, Mup-ps20, Mup3, ENSMUSG00000085404, Mup21, Slc31a1, Fkbp15, Prpf4, Cdc26, Pole3, 4933430I17Rik, Mir455, Orm1, Orm2, Atp6v1g1, Gm11225, Dmac1, Ptprd, Nfib, Haus6, Klhl9, Gm26566, Mir31,
ENSMUSG00000085835, Fggy, Usp1, Pgm1, Ube2u, Gm24468, Jak1, Gm12793, E130102H24Rik, Ak4, Slc35d1, Gm12718, Plpp3, Pcsk9, Tmem61, Magoh, Coa7, Orc1, Prpf38a, Txndc12, Btf3l4, Osbpl9, Cyp4a12a, Cyp4a12b, Cyp4a10,
Cyp4a32, Faah, Nsun4, Lrrc41, Uqcrh, Ccdc17, C530005A16Rik, Akr1a1, Ccdc163, Mmachc, Hpdl, Ptch2, ENSMUSG00000094405, ENSMUSG00000096280, Tmem53, Armh1, Kdm4a, Ptprf, Med8, Szt2, Elovl1, Tie1, Ppcs, Zmynd12, Foxj3,
Frg2f1, Rlf, Trit1, ENSMUSG00000086153, Macf1, Ndufs5, Akirin1, Inpp5b, Cdca8, Airim, Stk40, Psmb2, Zmym6, Yars1, S100pbp, Hdac1, Iqcc, Txlna, Ptp4a2, ENSMUSG00000073753, Pef1, ENSMUSG00000077323, Gm28872, Snora73a, Snhg3,
Phactr4, Fam76a, Wasf2, Tmem222, Nr0b2, Pdik1l, Pafah2, Paqr7, ENSMUSG00000085002, Stpg1, Pnrc2, Eloa, Cdc42, ENSMUSG00000101493, Mul1, Ubr4, Klhdc7a, Mir2139, ENSMUSG00000086960, Gm13021, Rcc2, Epha2, Gm13074, Dhrs3, Zfp933,
Miip, Fv1, Mfn2, Mthfr, Clcn6, Masp2, ENSMUSG00000084807, H6pd, ENSMUSG00000082140, Eno1, Errfi1, 1700045H11Rik, Park7, Per3, Pex10, Slc35e2, Gm10563, Ube2j2, Fzd1, Gtpbp10, Steap4, ENSMUSG00000105068, Rundc3b, Abcb1a, Crot,
ENSMUSG00000099209, Gm37153, Gm15611, ENSMUSG00000114430, Tmem243, Cd36, Gnat3, Ptpn12, Gsap, Napepld, Orc5, 6030443J06Rik, Gm42509, 5031425E22Rik, Srpk2, Nup42, ENSMUSG00000086769, Abcf2, Nub1, Prkag2, 2900005J15Rik, Insig1, Rnf32, Dnajb6, ENSMUSG00000053121,
Mir1960, Selenoi, Agbl5, ENSMUSG00000101678, Gtf3c2, Ift172, Gckr, Slc4a1ap, Supt7l, Gm43852, Depdc5, ENSMUSG00000081618, Uvssa, Fam53a, ENSMUSG00000097271, Nop14, Grk4, Htt, Trmt44, Acox3, D5Ertd579e, Bloc1s4, Gm43701, Mrfap1, Stx18,
Slc2a9, Bod1l, Cpeb2, Gm7854, Gm43020, Gm43184, Gm43183, Gm42966, ENSMUSG00000105442, Dhx15, 9230114K14Rik, Sepsecs, Pi4k2b, 5033403H07Rik, Klf3, Tmem156, Lias, Rpl9, Smim14, Gm43552, ENSMUSG00000107195, Pds5a, N4bp2, ENSMUSG00000106978, 9130230L23Rik,
Rbm47, Atp10d, Slain2, Fryl, Dcun1d4, Chic2, Gm18345, Aasdh, Srp72, Rest, Gm31049, Ugt2b34, Ugt2b1, Ugt2b35, Ugt2b5, Ugt2a3, Sult1d1, Gm43368, Slc4a4, Cox18, Alb, Afm, Albfm1, Gm19619, Rchy1,
Thap6, ENSMUSG00000088949, Cxcl9, Cxcl10, 2010109A12Rik, Ccni, Ccng2, ENSMUSG00000106263, Bmp2k, Gm9484, Antxr2, ENSMUSG00000098711, Abraxas1, Gm43514, Aff1, Hsd17b13, Hsd17b11, Gm32921, Zfp644, Gm28039, Gm26692, ENSMUSG00000105421, Evi5, Ccdc18, Tmed5,
Gm35315, Ankle2, ENSMUSG00000104970, Pole, Pxmp2, Fbrsl1, Gm42596, Galnt9, Ddx51, Noc4l, Gm43119, Crybb3, Ficd, Fam222a, ENSMUSG00000086054, Hnf1aos2, Coq5, Triap1, Gatc, Sirt4, ENSMUSG00000086849, Pxn, ENSMUSG00000086945, Hspb8, Taok3,
Gm43052, Ddx54, Rita1, Hectd4, Trafd1, Gm42020, Aldh2, Gm42879, Acad10, Brap, Arpc3, Anapc5, Orai1, ENSMUSG00000106555, Gm43412, Kntc1, Rsrc2, Hcar2, Ccdc62, Pitpnm2os2, Snrnp35, Tmed2, Gtf2h3, Eif2b1, Aacs,
Glt1d1, Stx2, Sfswap, ENSMUSG00000104873, Gm42467, Sbds, Tyw1, Gm42626, Gtf2i, Abhd11, Bud23, Dnajc30, Baz1b, Nsun5, Gm16061, Hspb1, Ywhag, Prkrip1, Fis1, Plod3, Znhit1, Mospd3, ENSMUSG00000105408, Agfg2, Cyp3a13,
Ap4m1, Mcm7, Cnpy4, Taf6, ENSMUSG00000089783, Gm43645, Lamtor4, Cox19, Zfand2a, ENSMUSG00000087248, Zdhhc4, ENSMUSG00000089889, Gm42504, Tecpr1, Gm43267, Bri3, Pdap1, Bud31, Ptcd1, Cpsf4, Zkscan5, Zfp655, Cyp3a25, ENSMUSG00000104895, Gm8458,
Cdk8, Gm15739, Gm27033, Slc46a3, 2210417A02Rik, ENSMUSG00000108207, Gm42791, 5930430L01Rik, Gm43598, N4bp2l2, ENSMUSG00000106692, ENSMUSG00000097321, Gm42642, Bet1, Casd1, Pon2, Asb4, Gm20619, Gm27018, ENSMUSG00000097669, Coxfa4, Tmem106b, Smim30, 1110019D14Rik, Mdfic,
Gm4876, Gm42852, Tspan12, Gm30270, Ing3, Cped1, Fezf1, Pot1a, Gcc1, Hilpda, Calu, Tnpo3, Akr1b7, Gm13860, Cald1, Tmem140, Akr1d1, Ift56, Ubn2, Luc7l2, Gm23010, Ndufb2, Gm16272, Casp2, Zyx,
2010310C07Rik, Rny3, Rny1, Pdia4, ENSMUSG00000094557, Zfp212, Krabd3, Gm16630, Lrrc61, Repin1, Gm44965, Zfp775, Gimap9, Aoc1, Ccdc126, Osbpl3, Cycs, 5430402O13Rik, Gm44109, Mir148a, Hnrnpa2b1, Cbx3, Creb5, ENSMUSG00000108081, Plekha8,
Fkbp14, Inmt, Nt5c3, Vmn1r4, Herc6, Abcg2, Gprin3, Smarcad1, Mad2l1, Gm25260, E230016M11Rik, Rpia, Fabp1, Rnf103, Kdm3a, Mrpl35, Polr1a, Ptcd3, ENSMUSG00000108344, Usp39, 0610030E20Rik, Gm45051, ENSMUSG00000072999, Gm15864, Spr,
Nat8f6, Nat8f5, ENSMUSG00000040078, Snrpg, Pcyox1, ENSMUSG00000101655, Pcbp1, 1600020E01Rik, Snrnp27, Anxa4, Nfu1, Gm44418, Gkn3, Rab43, ENSMUSG00000060416, Cfap100, Klf15, Gm45901, ENSMUSG00000089781, Hdac11, ENSMUSG00000097693, 1810044D09Rik, Gm45217, Ccdc174, Gm44712,
Foxp1, ENSMUSG00000107558, ENSMUSG00000098674, Gm44101, ENSMUSG00000100219, Srgap3, Gm44081, Vhl, Irak2, Gm43912, Pparg, Tsen2, Mkrn2os, Tmcc1, Washc2, 9530062K07Rik, Zfand4, Mir7043, Gm45083, Wnt5b, Erc1, Rad52, ENSMUSG00000097831, Wnk1, Ccdc77,
Pex26, Gm44014, Mug1, Mug7-ps, M6pr, Gm16557, Gm16556, Apobec1, C1rl, C1ra, Phb2, Emg1, Ing4, Gm44597, ENSMUSG00000107761, Nop2, Tnfrsf1a, Rad51ap1, Ferry3, Fkbp4, Gm10069, Pzp2, Gm26160, Smim10l1, Gm17088,
Gm17089, Bcl2l14, Dusp16, Plbd1, Wbp11, BC049715, Pde6h, Dera, Mgst1, Pik3c2g, ENSMUSG00000080921, Slco1b2, Gm30784, Slco1a1, Slco1a8, Gys2, 5330439B14Rik, Gm31108, Etfrf1, Dnai7, Gm44086, Ergic2, 4732416N19Rik, Ipo8, 2610017A05Rik,
ENSMUSG00000107526, Mir295, Mir294, Mir291b, Mir293, Nlrp12, Tfpt, Prpf31, Leng1, Gm15929, Rps9, Tmem86b, Zfp524, Fiz1, Gm44973, Zfp865, Epn1, Zfp787, Gm45841, Or6z5, Clcn4, Mir5620, Zfp329, Slc27a5, Mzf1,
Kat6b-ps2, Sult2a3, Sult2a8, Sult2a7, Obox4-ps1, Nop53, ENSMUSG00000093249, Napa, Kptn, Tmem160, Irf2bp1, Six5, Vasp, Polr1g, Zfp112, Zfp428, Irgq, Gm53033, Pinlyp, Xrcc1, Dedd2, ENSMUSG00000108523, Gsk3a, Megf8, ENSMUSG00000108518,
Ceacam1, Ccdc97, Cyp2b10, ENSMUSG00000108487, Cyp2a22, Cyp2a12, Gm50480, Egln2, Snrpa, Actmap, Map3k10, Fbxo17, Ech1, Yif1b, Zfp84, Zfp940, Gm26554, Zfp27, Mir7668, Zfp74, ENSMUSG00000063623, Zfp260, E130208F15Rik, Prodh2, Psenen,
U2af1l4, Gm49396, Haus5, Gm21982, Tmem147, Tmem147os, Ffar2, Hamp, Lsr, Fam187b, Hpn, Gm12758, ENSMUSG00000086526, Lsm14a, ENSMUSG00000086184, ENSMUSG00000108732, ENSMUSG00000093153, Gm35611, Rhpn2, Uri1, Pop4, Gm28453, Gm44992, AI987944, Gm17102,
AW146154, Gm20449, 2610021A01Rik, Zfp788, Zfp141, Zfp976, Zfp975, Etfb, Etfbl, Gm7238, Josd2, Gm18256, Pnkp, Irf3, Bcl2l12, Rras, Rps11, Rpl13a, ENSMUSG00000076036, Nucb1, Plekha4, Ppp1r15a, Sphk2, Rpl18, Saa4,
Misfa, Spty2d1, Gm32031, Gm2788, Htatip2, Ube3a, Gm27252, Klf13, Mphosph10, Mcee, Gm44794, 1810008I18Rik, Gm44668, Lrrc28, Ttc23, Pgpep1l, Arrdc4, ENSMUSG00000109028, ENSMUSG00000109021, Gm36011, ENSMUSG00000099853, ENSMUSG00000066697, Chaserr, Isg20, Mfge8,
Polg, ENSMUSG00000108599, Gm44974, Anpep, Arpin, Cib1, Gdpgp1, Unc45a, Fes, Blm, Whamm, 3110040N11Rik, Gm45845, Gm45016, Stard5, Gm16638, Gm45838, Abhd17c, ENSMUSG00000097016, Gm22177, ENSMUSG00000109341, Zfand6, Gm44751, Tmem135, Gm44995,
Gm44996, Hikeshi, Eed, E230029C05Rik, Gm45223, Gm45222, Crebzf, Rab30, ENSMUSG00000074024, Ddias, Prcp, Nars2, C230038L03Rik, Tsku, Dgat2, Fam168a, P2ry2, Gm45548, Clpb, Anapc15, Lrrc51, Rnf121, Fhip1b, Gm45885, Hpx,
Rrp8, Ilk, Olfml1, Ppfibp2, Tmem41b, Ipo7, Zfp143, ENSMUSG00000073867, Wee1, Mical2, Bmal1, Insc, 1110004F10Rik, ENSMUSG00000087621, Gm44777, Rps15a, Coq7, Gde1, Ccp110, Gm45792, Thumpd1, Acsm3, Eef2k, Polr3e, Kdm8,
Gm17136, Spns1, Sh2b1, Sgf29, 2510046G10Rik, ENSMUSG00000082922, Tbx6, Gm57854, Ino80e, Hirip3, Cd2bp2, Mylpf, Tbc1d10b, Dctpp1, Sephs2, Zfp688, Kat8, Zfp696, Inpp5f, Tacc2, Acadsb, Ikzf5, Lhpp, Fam53b, Zranb1,
Uros, Bccip, Mgmt, 9430038I01Rik, Ppp2r2d, Mapk1ip1, Gm9358, Zfp511, Tubgcp2, Fuom, Echs1, Mtg1, Or13s1-ps1, Pgghg, Ifitm2, Gm45717, Gm45299, Rnh1, Cdhr5, Slc25a22, Rplp2, Tollip, Igf2, Ins2, Tssc4,
Nadsyn1, Dhcr7, Mir3105, Xab2, Pet100, Map2k7, Gm49320, Snapc2, Timm44, Gm7461, Gm6410, Abhd13, Lig4, 4833411C07Rik, ENSMUSG00000109291, 3930402G23Rik, ENSMUSG00000110245, Ing1, Gm15348, Mcf2l, F10, Rasa3, Gm45520, Cln8, 2610005L07Rik,
Defb1, Thsd1, Dkk4, Golga7, Gm45412, Gm30692, Tcim, Letm2, ENSMUSG00000043794, ENSMUSG00000084543, ENSMUSG00000088176, Lsm1, Bag4, Gm45411, Hook3, Got1l1, Eif4ebp1, Tti2, Snord13, Gsr, Ppp1r3b, Gm45469, Gm16793, Gm35520, Trmt9b,
Dlc1, AI429214, Slc7a2, Fat1, F11, Klkb1, ENSMUSG00000084954, Sorbs2, Ufsp2, Cfap96, Lrp2bp, Gm45255, Gm30931, Acsl1, Vegfc, Hpgd, Clcn3, ENSMUSG00000045746, Cbr4, Palld, Tma16, Nat2, Sh2d4a, Zfp869, Tm6sf2,
Slc25a42, Cope, Ddx49, Kxd1, Lsm4, Pde4c, Pik3r2, ENSMUSG00000100691, Mir7240, Babam1, Ushbp1, Zfp617, Calr3, 1700030K09Rik, Tmem38a, Smim7, ENSMUSG00000110429, Hmox1, Tmem184c, Anapc10, Abce1, Gab1, ENSMUSG00000109587, Il15, Elmod2,
Gm45823, Ddx39a, Rfx1, C330011M18Rik, Gadd45gip1, Rad23a, Trir, Tnpo2, Mir7070, Dhps, Dnaja2, Lonp2, Siah1a, ENSMUSG00000074178, Gm5118, Adcy7, Brd7, Cyld, Gm45504, Gm45643, Aktip, Gm45427, ENSMUSG00000110216, Crnde, Ces1b,
Ces1c, Ces1d, Ces1e, Ces1f, Ces1g, Amfr, Nudt21, Ogfod1, Bbs2, Gm15890, Polr2c, Gm31036, Cfap20, Cnot1, 4930513N10Rik, ENSMUSG00000110661, Slc38a7, Ces2a, Ces2c, ENSMUSG00000089748, Ces2e, Gm45725, Phaf1, Tmem208, Fbxl9,
Lcat, Slc7a6os, Prmt7, Smpd3, Cyb5b, Txnl4b, Dhx38, Hp, Ist1, Zfp612, Cog4, Sf3b3, St3gal2, Ddx19a, Ddx19b, Aars1, Znrf1, Zfp1, Gabarapl2, ENSMUSG00000090217, ENSMUSG00000110459, Gm15898, ENSMUSG00000080549, Mir7687, ENSMUSG00000097783,
ENSMUSG00000097812, Gm45893, Spg7, Rpl13, ENSMUSG00000064450, Vps9d1, Zfp276, Fanca, 4732419C18Rik, Gm45866, Nup133, Gm45890, Taf5l, Sipa1l2, Gm31718, Pard3, Gm10722, Gm10720, Gm10719, Gm10717, Mir101c, Cwf19l2, Dync2h1, Birc2, Cfap300,
Cep126, Gm47334, Sesn3, Gm47318, Bkgd, Zfp558, Zfp317, Zfp26, Ppan, Mrpl4, Raver1, ENSMUSG00000086016, ENSMUSG00000111497, Ilf3, Tmed1, Yipf2, Timm29, Angptl8, Gm48478, Rp9, Eepd1, Gm25346, Zbtb44, ENSMUSG00000111673, ENSMUSG00000111771,
Dcps, Tirap, Chek1, Ccdc15, Siae, Spa17, Tbrg1, Gm36435, Tbcel, Tlcd5, Oaf, D630033O11Rik, Usp2, Dpagt1, Hyou1, ENSMUSG00000111088, Mir7085, Gm47204, BC049987, Ift46, Tmem25, Gm48702, Ttc36, Atp5mg, Ube4a,
Mpzl2, A830035O19Rik, Apoc3, Nnmt, Bco2, Il18, Tex12, Sdhd, Timm8b, Dixdc1, 2310030G06Rik, Fdxacb1, Cfap68, Alg9, Pou2af2, Rdx, Zc3h12c, Tnfaip8l3, Nrg4, Snx33, Man2c1, Man2c1os, Neil1, Ppcdc, Csk,
Cyp1a1, Edc3, Myo9a, Senp8, ENSMUSG00000111147, Cln6, Snapc5, Rab11a, Hacd3, Parp16, Gm16218, Slc51b, Rbpms2, Trip4, Dapk2, Bnip2, Gm47233, Rnf111, Mindy2, Gm10642, Aqp9, Polr2m, Cgnl1, Nedd4, ENSMUSG00000098294,
Mapk6, 4933433G15Rik, Gm47789, Elovl5, C920006O11Rik, Gsta4, Gsta1, Gsta2, Gm47430, Cdc50a, Phip, Ibtk, ENSMUSG00000103715, Gm38091, Tmed3, ENSMUSG00000111666, Gm22717, Plscr2, ENSMUSG00000110827, Xrn1, ENSMUSG00000097777, Rnf7, ENSMUSG00000102097, Armc8, Dbr1,
Nck1, Gm37553, Trf, Inhca, Cdv3, Dnajc13, Col6a6, Glyctk, Tmem115, Hyal1, Mon1a, Nicn1, Rhoa, Tcta, Qars1, Ip6k2, ENSMUSG00000025646, Ccdc51, Tma7, Plxnb1, Ptpn23, Gm10030, Ccrl2, Lrrfip2, Gm36251,
Pdcd6ip, Ubp1, Cmtm8, Acaa1b, ENSMUSG00000088713, Acaa1a, Acvr2b, Csrnp1, ENSMUSG00000111639, Gm39460, Trak1, Nktr, Gm47122, Ano10, Gm26797, 1110059G10Rik, Kif15, Gm23323, Cdcp1, Sacm1l, Fyco1, 2010315B03Rik, Ppp2r3d, Ccdc22, Gm36995,
Gripap1, Mid1ip1, Gm14493, Maob, Uxt, A230072C01Rik, Wdr44, Il13ra1, Lonrf3, Slc25a5, Gm14549, Utp14a, F9, ENSMUSG00000080555, Eola1, ENSMUSG00000015290, Slc10a3, Ikbkg, Pls3, Gk, Gjb1, Ogt, Jpx, Pgk1, Timm8a1,
Slc25a53, 4930513O06Rik, Serpina7, Prps1, Tsc22d3, Rtl9, Phf8, Adgrg2, Mid1, G530011O06Rik

Transcription factor: Nfil3 (nuclear factor, interleukin 3, regulated)
